# EMC-BAC-1

Organism: Homo sapiens
Source: Harmonizome dataset COSMIC Cell Line Gene Mutation Profiles
Set type: cell line
Association: gene-cell line associations by mutation of gene in cell line
Measurement: gene mutation by data aggregation

cell line derived from -666 (Catalogue of Somatic Mutations In Cancer)

Genes (711):
ABCC2, TM9SF2, TAF1L, DNAJC27, CES5A, SIGLEC6, ASXL3, PSORS1C1, ZDBF2, CDO1, OR51Q1, ZNF618, DPYD, CBL, MSMB, PRR21, PRRT4, PCDHGC4, KLK4, TMEM171, VWCE, SIK3, KCNA4, DMXL1, ITGA1,
FZD3, SQSTM1, ELAC2, TAOK2, CD1B, NYNRIN, CPAP, LRIG3, ZNF805, JAK2, ABLIM1, CACNA2D4, PPP1R18, CTU2, SCPEP1, IKZF4, KIF6, OR2T3, STEAP3, ADNP2, CSF1R, IRS1, AK5, KCNAB2, RCBTB2,
ETFA, RYR3, CACNA2D3, EPHA3, ITIH6, SV2C, PADI2, PLEC, HNRNPCL1, MFN2, NLRP7, MTHFR, TUBB7P, TGM7, SMC2, VWA5B1, MCM3AP, HELLS, KRT26, MSL2, FRMPD3, CNOT12, BLTP3A, GLB1L3, SLCO1B1,
CHRNA2, WDR24, SLC1A7, MYLK3, TGM3, BAK1, FNDC8, MUC6, UGGT1, CPSF1, PHF23, SMG5, MYO3B, NOP56, FBXO40, ADAMTSL2, TRIM26, EPS15L1, SFTPD, CBLIF, BRI3BP, THUMPD3, FRG1BP, USH2A, MATK,
GPATCH4, CUTC, MDC1, SRC, SPATA16, KPNA5, FYCO1, SPRED2, PCDHB4, UBQLN4, GPR162, NPIPB15, LTBP3, FLG2, SYNE1, STK11, SEC14L6, LZTS1, SDR39U1, LILRA3, APOL5, KRTAP5-2, KIAA0408, HFE, PRR12,
CEP89, SH3GL2, AKAP9, CBFA2T2, NCKAP1L, TRPS1, TMEM214, SMYD2, SNX29P1, JAKMIP2, ITLN1, ATP2A1, IGSF11, SLC15A5, OR10A7, TLL2, IREB2, NKAP, CD22, CHPF2, PEX1, PRKD1, SIGLEC15, STAR, IQGAP1,
GPR32, IGHV1OR21-1, CPT1A, PARVG, PDHA2, TPTE, ENOX1, ZNF208, ABCC6, PCDHB6, ELMO1, SPANXN1, SHBG, MTRF1L, ATG2A, CNNM1, SQOR, CIMIP2B, BOD1L1, CEP128, DDR1, BIRC6, PTGIS, AFF3, LCT,
SCN9A, CCDC88B, MEF2D, MYH11, TRIM41, NADSYN1, CYB5R2, GANC, ANKS1B, HTT, TMEM132D, NXPH1, H1-3, UXS1, ARHGEF5, EDN3, CHD5, MUC5B, NDOR1, OR52K2, LRP11, CRYBG2, BLTP1, KLRB1, NUBPL,
AXDND1, RTN1, FLG, PDE4DIP, BHLHE41, COL19A1, ERCC8, LHX5, DPF2, DSC1, CDH23, RTP3, PRDM5, COX20, SGSM2, LILRA2, MYH6, TOR1AIP2, KCNQ1, HECTD2, KIF2B, KCNU1, KANSL1, CD52, ZNF845,
SLC5A6, SLC22A16, PADI3, EXD3, DUXA, GPBP1L1, CCDC136, NOTCH4, SETD2, CCDC110, CYP27A1, ADAR, CASP3, RBBP9, CDHR1, OR5AP2, BMP2K, KIF20B, SNX29P2, FASN, RALGAPB, OR2C3, PLEKHG4B, MYOM3, HYDIN,
ETAA1, ERBB3, SUV39H2, NSD1, PARP12, KCNH5, ZNF302, PHLDB1, SULT1C3, OBSCN, COQ4, FAM27E5, LINGO1, CDK18, ROBO1, OR6Q1, TRO, RPGR, SCGB2B2, RSPO1, ASB14, HAUS6, MROH2A, LLGL2, ATN1,
SLC44A5, GPR6, DRC11, PIP5KL1, LMTK3, FBLN2, GNAZ, PLSCR4, TBX2, MMP20, ABCB8, FER1L6, CAMK1D, ZNF229, RIN3, DHX15, SLC12A1, TRIML2, WDR19, RTF1, AMBRA1, WDR87, CRISPLD1, LRRFIP2, NAV3,
GNGT2, USP34, EFHC1, PSIP1, DPY19L3, SPSB1, CYP21A2, HUS1B, TNXB, OR5L2, MYT1L, PRR3, MANSC4, RTF2, UNC5C, KRTAP5-10, OLFML1, DLL4, KRT83, CSMD1, MYH14, CCDC27, ADAM21, PELP1, KRTAP1-1,
OGDH, POT1, FHIP1B, LHX4, SH3TC2, PALB2, ABCA2, STAB2, WDR33, NDUFV3, PAPLN, OR2G2, NOXRED1, CARMIL3, PTPRU, ABCD2, REV3L, LRRC49, CASP14, CNTN3, AADACL2, BCAN, SLC35D4, PSMB7, LRP1B,
VPS54, ELOA2, LEPR, PTPRN2, GLG1, DGAT1, WNK2, IWS1, ZNF721, PAPPA2, SLC35E2B, SP110, MUC1, CCDC144CP, ZNF541, TRIM9, CTNND2, NPPC, COL1A2, FLJ45831, AHSA2P, ACTL6A, DOP1B, KCNH1, CUBN,
MS4A1, PCDHGB7, WDFY3, CDON, SALL4, HAP1, HCST, RGS3, PAPPA, CCDC66, SLC26A3, VEGFC, TMEM215, LCE1B, CADPS, ARHGAP42, CLIP2, BCKDHA, ADCK2, STIP1, RYR1, LRRK1, GABRA1, ALDH16A1, AQP12A,
KRTAP10-7, MYH13, SBNO1, RGS12, TRIO, TBC1D3C, CPNE6, JAML, GOLGA6L6, PHC1P1, ANKRD23, FAM13C, GALNT8, OR2L13, PLAAT5, DYNC1LI1, MUC5AC, MAP2K3, GCN1, RASGRF2, FSTL5, ZNF860, VPS13D, EPPK1, NRAP,
DAPK1, NBPF9, UBN1, SORCS3, FHIT, ASPM, PDX1, DOK2, TRPV5, CXADR, PLCG2, AGMO, IGF1R, SIM2, CACNA1A, NOBOX, UTP18, FAT3, TEDDM1, ZNF135, PTPRJ, OSMR, CCL4, GLB1L2, HDAC11,
SLC6A16, PDGFRB, NFKB2, LRRCC1, THBS2, PCOLCE2, TFAP2D, BMP3, ABCG4, CLMN, CACNG7, TUBA3E, ADIG, IQCF6, BCL2L14, GDPD4, WFDC5, SCAND3, SCN2A, OR4D9, CTNNA2, CCR4, KCNA1, TSLIG3C, TMBIM1,
FAM86C1P, PODN, UNC80, ATXN2L, IRAG2, LTN1, INTS1, DNAI3, PPFIA1, AKNA, CSPG4, MUC4, MARCHF1, IL31RA, TP53, PANX1, MED16, FBXO47, TOP1MT, THSD7B, MGAM, PCNT, KCNV2, FBN2, PRTN3,
RYR2, KCNC2, GRIN2A, ZNF536, PSD, PXDNL, PGAP1, OR2H2, OTOG, TBCD, OR2A4, VPS8, SGCD, ST6GALNAC4, KIF3C, MAGEB1, RASGEF1C, POM121, VCX3A, CFAP65, HIRIP3, OR7E24, DNAH14, KIR2DL3, PCDH17,
WDR3, GCNT3, KRTAP10-3, CARD6, PBX2, PCMT1, ING5, FCHO2, TNN, CEBPA, PWWP2B, JAKMIP1, ZNF354B, PSMD12, RABEPK, KLHL40, TNR, TTC27, CD163, MITF, TRAIP, TTPA, SLC7A13, MMEL1, MACC1,
SLC11A1, CHRNA6, TTN, CRNKL1, ZNF395, MRPL20, MMP8, GPR174, MTPAP, DLG5, NISCH, BLTP2, CPS1, CAGE1, PLEKHS1, CNOT10, MRGPRX3, MEOX1, JPH2, SCN3A, PARM1, PWWP3B, GRIN2B, OR8K1, LRRIQ3,
HSD17B1, ADD2, RBM19, FRG2C, FANK1, COL3A1, DIP2A, FRMD4A, BFSP2, IRX6, PSG1, PRRC2C, SLC30A10, SRRM2, DNAH17, LHX8, KIF26B, SIPA1L1, ZNF276, KRTAP10-6, PRSS36, KRTAP4-8, RNF43, NXPE2, CSMD3,
ZNF804A, KRT34, ASPH, ACTG2, DRC7, PPRC1, SKOR1, ALMS1, ZFHX4, IGHV1OR15-9, ZMYM6, TRIOBP, GON4L, GAS6, CEACAM5, CATSPERG, VIPR1, NECTIN4, CPEB2, BRF2, AXIN2, NOSTRIN, CYB5R1, GOLGA8IP, GBP7,
KLHL30, DOP1A, GIMAP6, OR5T3, CR1, KRT8P11, GARIN3, KLK2, SLC25A52, KRTAP5-4, CR1L, KRTAP9-9, FFAR1, LRP2, CENPE, EML6, MAN2C1, MSI1, MRPL21, ZNF503, SEMA4B, SERPINA9, TSC22D4, MTNR1A, ZMYM1,
ATAD2B, TUBA1A, POLE4, BCL9L, PXN, CIPC, CNTNAP4, PIK3C3, B4GALNT3, FCGR2A, PCDHGA6, ZCWPW2, SUSD4, DRC9, USP29, BTBD16, COL6A2, TMEM130, ZNF792, CCDC138, PADI1, ARRDC3, TEP1, RNF31, GGCX,
SNRPN, ZNF112, SUMO3, COG7, METTL18, ADGRA3, CHD7, KRT19, BEND3, MDGA1, DOCK3, HJURP, AXL, AHDC1, ABCB1, OR14I1, TRAPPC9, KMT2C, LIM2, LAMA2, VWF, PCDH11Y, SLC2A7, ITGB5, KIDINS220,
RGS9, PLXNB2, TBC1D3H, ZNF638, FRS3, RBM12B, CCDC152, CETP, FKBP15, CRISPLD2, SLC45A1
